Curated Gene Ontology annotations of one organism
Evidence codes: ISS sequence or structural similarity

mitochondrial inner membrane (cellular component, GO:0005743)
- MT-CYB (Cytochrome b): located in, ISS

Organism: Abrothrix olivacea
